# Excessive daytime somnolence

Organism: Homo sapiens
Source: Human Phenotype Ontology gene annotations

A state of abnormally strong desire for sleep during the daytime.

Genes with this phenotype in their diseases (97):
- FBP1 (fructose-bisphosphatase 1): Fructose-1,6-bisphosphatase deficiency (ORPHA:348, occasional)
- POMT1 (protein O-mannosyltransferase 1): muscular dystrophy-dystroglycanopathy (congenital with brain and eye anomalies), type A1 (OMIM:236670)
- POU2AF1 (POU class 2 homeobox associating factor 1): Primary biliary cholangitis (ORPHA:186, occasional)
- HEXB (hexosaminidase subunit beta): Sandhoff disease, juvenile form (ORPHA:309162, very rare)
- GPR101 (G protein-coupled receptor 101): Acromegaly (ORPHA:963, occasional)
- NAA10 (N-alpha-acetyltransferase 10, NatA catalytic subunit): Ogden syndrome (ORPHA:276432, frequent)
- CLCNKB (chloride voltage-gated channel Kb): Gitelman syndrome (ORPHA:358, very rare)
- DUOX2 (dual oxidase 2): Genetic transient congenital hypothyroidism (ORPHA:226316, occasional)
- TRAF7 (TNF receptor associated factor 7): Meningioma (ORPHA:2495, very rare)
- SNORD116-1 (small nucleolar RNA, C/D box 116-1): Prader-Willi syndrome (OMIM:176270, 8/12)
- HLA-DRB1 (major histocompatibility complex, class II, DR beta 1): Narcolepsy type 2 (ORPHA:83465, very frequent); Narcolepsy type 1 (ORPHA:2073, very frequent)
- MTRR (5-methyltetrahydrofolate-homocysteine methyltransferase reductase): Methylcobalamin deficiency type cblE (ORPHA:2169, occasional)
- TERT (telomerase reverse transcriptase): Meningioma (ORPHA:2495, very rare)
- TNFSF4 (TNF superfamily member 4): Narcolepsy type 1 (ORPHA:2073, very frequent)
- SLC18A3 (solute carrier family 18 member A3): Fetal akinesia deformation sequence (ORPHA:994, very frequent)
- HMBS (hydroxymethylbilane synthase): Acute intermittent porphyria (ORPHA:79276, occasional)
- HLA-DQB1 (major histocompatibility complex, class II, DQ beta 1): Narcolepsy type 2 (ORPHA:83465, very frequent); Narcolepsy type 1 (ORPHA:2073, very frequent)
- MKRN3-AS1 (MKRN3 antisense RNA 1): Prader-Willi syndrome (OMIM:176270, 8/12)
- BAP1 (BRCA1 associated deubiquitinase 1): Meningioma (ORPHA:2495, very rare)
- TSHR (thyroid stimulating hormone receptor): Athyreosis (ORPHA:95713, very frequent)
- ABAT (4-aminobutyrate aminotransferase): Gamma-aminobutyric acid transaminase deficiency (ORPHA:2066, frequent)
- SPIB (Spi-B transcription factor): Primary biliary cholangitis (ORPHA:186, occasional)
- PRR12 (proline rich 12): neuroocular syndrome 1 (OMIM:619539, 1/3)
- TICAM1 (TIR domain containing adaptor molecule 1): Herpes simplex virus encephalitis (ORPHA:1930, occasional)
- BRAF (B-Raf proto-oncogene, serine/threonine kinase): Craniopharyngioma (ORPHA:54595, frequent)
- TBC1D24 (TBC1 domain family member 24): Progressive myoclonic epilepsy with dystonia (ORPHA:352596, occasional)
- IL12RB1 (interleukin 12 receptor subunit beta 1): Primary biliary cholangitis (ORPHA:186, occasional)
- MYOD1 (myogenic differentiation 1): Fetal akinesia deformation sequence (ORPHA:994, very frequent)
- HCRT (hypocretin neuropeptide precursor): narcolepsy 1 (OMIM:161400, 1/1); Narcolepsy type 2 (ORPHA:83465, very frequent); Narcolepsy type 1 (ORPHA:2073, very frequent)
- TBK1 (TANK binding kinase 1): Herpes simplex virus encephalitis (ORPHA:1930, occasional)
- SNHG14 (small nucleolar RNA host gene 14): Prader-Willi syndrome (OMIM:176270, 8/12)
- TNFSF15 (TNF superfamily member 15): Primary biliary cholangitis (ORPHA:186, occasional)
- LARGE1 (LARGE xylosyl- and glucuronyltransferase 1): muscular dystrophy-dystroglycanopathy (congenital with brain and eye anomalies), type A1 (OMIM:236670)
- SLC12A3 (solute carrier family 12 member 3): Gitelman syndrome (ORPHA:358, very rare)
- SUFU (SUFU negative regulator of hedgehog signaling): Meningioma (ORPHA:2495, very rare)
- SMARCE1 (SWI/SNF related BAF chromatin remodeling complex subunit E1): Meningioma (ORPHA:2495, very rare)
- TUBA1A (tubulin alpha 1a): Fetal akinesia deformation sequence (ORPHA:994, very frequent)
- AKT1 (AKT serine/threonine kinase 1): Meningioma (ORPHA:2495, very rare)
- DHCR7 (7-dehydrocholesterol reductase): Smith-Lemli-Opitz syndrome (ORPHA:818, frequent)
- PRNP (prion protein (Kanno blood group)): Inherited Creutzfeldt-Jakob disease (ORPHA:282166, frequent)
- SLC22A5 (solute carrier family 22 member 5): systemic primary carnitine deficiency disease (OMIM:212140)
- SLC26A4 (solute carrier family 26 member 4): Athyreosis (ORPHA:95713, very frequent)
- IRF5 (interferon regulatory factor 5): Primary biliary cholangitis (ORPHA:186, occasional)
- MKRN3 (makorin ring finger protein 3): Prader-Willi syndrome (OMIM:176270, 8/12)
- PDGFB (platelet derived growth factor subunit B): Meningioma (ORPHA:2495, very rare)
- SMO (smoothened, frizzled class receptor): Meningioma (ORPHA:2495, very rare)
- GLDN (gliomedin): Fetal akinesia deformation sequence (ORPHA:994, very frequent)
- MOG (myelin oligodendrocyte glycoprotein): Narcolepsy type 1 (ORPHA:2073, very frequent); narcolepsy 7 (OMIM:614250, 6/6)
- UNC93B1 (unc-93B1 regulator of TLR signaling): Herpes simplex virus encephalitis (ORPHA:1930, occasional)
- PRPS1 (phosphoribosyl pyrophosphate synthetase 1): X-linked Charcot-Marie-Tooth disease type 5 (ORPHA:99014, occasional)
- DMPK (DM1 protein kinase): myotonic dystrophy type 1 (OMIM:160900)
- FOXE1 (forkhead box E1): Bamforth-Lazarus syndrome (OMIM:241850, 1/1); Athyreosis (ORPHA:95713, very frequent)
- FKRP (fukutin related protein): muscular dystrophy-dystroglycanopathy (congenital with brain and eye anomalies), type A1 (OMIM:236670)
- CTNNB1 (catenin beta 1): Craniopharyngioma (ORPHA:54595, frequent)
- ZNF365 (zinc finger protein 365): Narcolepsy type 2 (ORPHA:83465, very frequent); Narcolepsy type 1 (ORPHA:2073, very frequent)
- TRAF3 (TNF receptor associated factor 3): Herpes simplex virus encephalitis (ORPHA:1930, occasional)
- TLR3 (toll like receptor 3): Herpes simplex virus encephalitis (ORPHA:1930, occasional)
- NKX2-1 (NK2 homeobox 1): Athyreosis (ORPHA:95713, very frequent)
- SNORD115-1 (small nucleolar RNA, C/D box 115-1): Prader-Willi syndrome (OMIM:176270, 8/12)
- COA8 (cytochrome c oxidase assembly factor 8): Non-progressive predominantly posterior cavitating leukoencephalopathy with peripheral neuropathy (ORPHA:436271, frequent)
- PAX8 (paired box 8): Athyreosis (ORPHA:95713, very frequent); Thyroid ectopia (ORPHA:95712, very frequent)
- PTS (6-pyruvoyltetrahydropterin synthase): BH4-deficient hyperphenylalaninemia A (OMIM:261640)
- TNPO3 (transportin 3): Primary biliary cholangitis (ORPHA:186, occasional)
- NPAP1 (nuclear pore associated protein 1): Prader-Willi syndrome (OMIM:176270, 8/12)
- MMEL1 (membrane metalloendopeptidase like 1): Primary biliary cholangitis (ORPHA:186, occasional)
- TWNK (twinkle mtDNA helicase): mitochondrial DNA depletion syndrome 7 (hepatocerebral type) (OMIM:271245)
- NUP88 (nucleoporin 88): Fetal akinesia deformation sequence (ORPHA:994, very frequent)
- MUSK (muscle associated receptor tyrosine kinase): Fetal akinesia deformation sequence (ORPHA:994, very frequent)
- POMT2 (protein O-mannosyltransferase 2): muscular dystrophy-dystroglycanopathy (congenital with brain and eye anomalies), type A1 (OMIM:236670)
- PWRN1 (Prader-Willi region non-protein coding RNA 1): Prader-Willi syndrome (OMIM:176270, 8/12)
- HERC2 (HECT and RLD domain containing E3 ubiquitin protein ligase 2): Prader-Willi syndrome (OMIM:176270, 8/12)
- PIK3CA (phosphatidylinositol-4,5-bisphosphate 3-kinase catalytic subunit alpha): Meningioma (ORPHA:2495, very rare)
- NF2 (NF2, moesin-ezrin-radixin like (MERLIN) tumor suppressor): Meningioma (ORPHA:2495, very rare)
- PTRHD1 (peptidyl-tRNA hydrolase domain containing 1): neurodevelopmental disorder with early-onset parkinsonism and behavioral abnormalities (OMIM:620747, 2/5)
- HTT (huntingtin): Huntington disease (ORPHA:399, occasional)
- SLC2A3 (solute carrier family 2 member 3): Huntington disease (ORPHA:399, occasional)
- IL12A (interleukin 12A): Primary biliary cholangitis (ORPHA:186, occasional)
- FKTN (fukutin): muscular dystrophy-dystroglycanopathy (congenital with brain and eye anomalies), type A1 (OMIM:236670)
- CTSH (cathepsin H): Narcolepsy type 1 (ORPHA:2073, very frequent)
- RAPSN (receptor associated protein of the synapse): Fetal akinesia deformation sequence (ORPHA:994, very frequent)
- OPLAH (5-oxoprolinase, ATP-hydrolysing): 5-oxoprolinase deficiency (ORPHA:33572, occasional)
- KIF21A (kinesin family member 21A): Fetal akinesia deformation sequence (ORPHA:994, very frequent)
- PWAR1 (Prader Willi/Angelman region RNA 1): Prader-Willi syndrome (OMIM:176270, 8/12)
- DOK7 (docking protein 7): Fetal akinesia deformation sequence (ORPHA:994, very frequent)
- TDP2 (tyrosyl-DNA phosphodiesterase 2): spinocerebellar ataxia, autosomal recessive 23 (OMIM:616949)
- CNBP (CCHC-type zinc finger nucleic acid binding protein): Proximal myotonic myopathy (ORPHA:606, occasional)
- NKX2-5 (NK2 homeobox 5): Athyreosis (ORPHA:95713, very frequent); Thyroid ectopia (ORPHA:95712, very frequent)
- DNMT1 (DNA methyltransferase 1): hereditary sensory neuropathy-deafness-dementia syndrome (OMIM:614116); autosomal dominant cerebellar ataxia, deafness and narcolepsy (OMIM:604121, 4/4)
- ASH1L (ASH1 like histone lysine methyltransferase): intellectual developmental disorder, autosomal dominant 52 (OMIM:617796, 1/5)
- DPYS (dihydropyrimidinase): dihydropyrimidinuria (OMIM:222748)
- ACAT1 (acetyl-CoA acetyltransferase 1): Beta-ketothiolase deficiency (ORPHA:134, frequent)
- P2RY11 (purinergic receptor P2Y11): Narcolepsy type 1 (ORPHA:2073, very frequent)
- HMGCL (3-hydroxy-3-methylglutaryl-CoA lyase): 3-hydroxy-3-methylglutaric aciduria (OMIM:246450)
- MAGEL2 (MAGE family member L2): Fetal akinesia deformation sequence (ORPHA:994, very frequent); Prader-Willi syndrome (OMIM:176270, 8/12)
- GJB1 (gap junction protein beta 1): X-linked Charcot-Marie-Tooth disease type 1 (ORPHA:101075, occasional)
- AIP (AHR interacting HSP90 co-chaperone): Acromegaly (ORPHA:963, occasional)
- SMARCB1 (SWI/SNF related BAF chromatin remodeling complex subunit B1): Meningioma (ORPHA:2495, very rare)

Further genes annotated to more specific terms (1):
TRANK1

Identifier: HP:0001262
Synonyms: Excessive daytime sleepiness; More than typical sleepiness during day
Parent terms: is a Sleep disturbance; is a Reduced consciousness
Child terms with annotated genes: Episodic hypersomnia (1)
